septooptic dysplasia
Rattus norvegicus, Rat Genome Database disease ontology annotations

A syndrome characterized by the classical triad of optic nerve hypoplasia, pituitary gland hypoplasia and midline brain defects that has material basis in heterozygous, homozygous, or compound heterozygous mutation in the homeobox gene HESX1 on chromosome 3p14.

Identifier: DOID:0060857
Synonyms: De Morsier syndrome; septo-optic dysplasia; septooptic dysplasias; septo-optic dysplasia sequence; septo optic dysplasia with growth hormone deficiency; SOD
Parent terms: is a autosomal genetic disease; is a syndrome; is a Nervous System Malformations
Child terms with annotated genes: Marshall-Smith syndrome (1); bilateral optic nerve hypoplasia (1); Combined Pituitary Hormone Deficiency 5 (1)
Evidence codes: ISO sequence orthology; ISS sequence or structural similarity

Genes annotated directly (9):
- Arid1a (AT-rich interaction domain 1A): ISO from ClinVar PMID:25741868
- Ralgapb (Ral GTPase activating protein non-catalytic subunit beta): ISO from ClinVar PMID:25741868
- Ctnnd2 (catenin delta 2): ISO from ClinVar PMID:25741868
- Ctcf (CCCTC-binding factor): ISO from ClinVar
- Nipbl (NIPBL, cohesin loading factor): ISO from ClinVar PMID:25741868
- Cdon (cell adhesion associated, oncogene regulated): ISO PMID:27935818
- Hesx1 (HESX homeobox 1): ISO from OMIM; ISO from ClinVar PMID:11136712; ISO PMID:9620767; 1 more
- Dnm1l (dynamin 1-like): ISO from ClinVar PMID:20696759
- Shh (sonic hedgehog signaling molecule): ISO from ClinVar PMID:25741868

Further genes annotated to more specific terms (2):
- Nfix (nuclear factor I X)
- Pax6 (paired box 6)
